Relations of Homo sapiens WNT1 in MSigDB transcription factor motif sets, through Pathway Commons

WNT1 has its expression controlled by CEBPA; EGR2; EGR3; EGR4; ELK1; FOXN1; GTF3A; MAX; MAZ; MYC; SMAD4; SOX9; SP1; ZBTB14.